# PIK3R2

Organism: Homo sapiens
Source: Harmonizome dataset Pathway Commons Protein-Protein Interactions
Set type: interacting protein
Association: protein-protein associations from low-throughput or high-throughput protein-protein interaction data
Measurement: association by data aggregation

phosphoinositide-3-kinase, regulatory subunit 2 (beta). Phosphatidylinositol 3-kinase (PI3K) is a lipid kinase that phosphorylates phosphatidylinositol and similar compounds, creating second messengers important in growth signaling pathways. PI3K functions as a heterodimer of a regulatory and a catalytic subunit. The protein encoded by this gene is a regulatory component of PI3K. Two transcript variants, one protein coding and the other non-protein coding, have been found for this gene. [provided by RefSeq, Dec 2012] (NCBI Entrez Gene Database, 5296)

Genes (1080):
MAP4, LYPLA2, VCAM1, GTF2B, GART, H2BC11, DDX5, SLC25A5, POLR1G, IARS1, XRCC6, CSK, UPF1, HSP90AB1, ERBB2, IQGAP1, PPP5C, PHF5A, DHRS2, GAREM2, H2BC3, POLR1A, YES1, RPL28, EIF5A,
ARCN1, RHOT2, YARS1, KRT17, HP1BP3, RHOC, PSMD9, PIK3CA, SRSF6, MYLK, NONO, CCT3, LTBP3, POLR1E, VAV3, RAF1, PFKL, DHX9, TCP1, MCCC2, PTK2, SMC6, CALU, PABPN1, BCR,
NCKAP1, LCP2, KTN1, RPL15, RANBP1, CAPN1, H2BC7, TSG101, IGF1R, PGAM5, PGAM1, KRT6C, WIPF2, RPS19, NEFH, ABI2, RPS28, PSMD2, NTN1, PDGFA, RPS11, IRF7, IST1, FGFR1OP2, APP,
RPL23, FLNB, PIK3R1, RPLP0, RHOV, RCC1, TOMM34, SNRPD3, PRPF3, LYPLA1, ATP1A3, RPS9, KRT2, PDCD10, EEF1B2, EEF1A1P5, SNX3, PSMD11, SAG, RHOQ, AR, ROCK1, IMMT, SPTA1, ATP5ME,
ARPC4, FUBP1, ABCE1, RPSA, FRS2, EPHB3, PTCH2, WDR36, MACF1, RPL13, TTYH2, FGF17, PFDN2, RPS2, KRT33A, ITPR3, CALM1, FUS, USP9Y, MAPK8IP3, TTN, PTPN12, CCT2, POTEKP, DHX30,
RAP2B, BACH2, NAA15, DOCK4, TUBB6, AP2A1, CBL, INA, RHOB, CSF1R, NQO1, DNM3, U2AF2, EFNB2, FGF1, FUBP3, CSE1L, MYCBP, SNRPD1, RPS3A, ERBB3, ACTR3, CLTA, ZMYM2, NUP214,
SPTBN1, DNM2, STAT3, HLA-B, EIF4G2, RAC2, CEP43, MOV10, KCTD3, EEF1A2, YBX3, DNAJA2, PGAM4, CCT8, DDX3Y, NUCLEOLIN, RPS20, DDOST, ANGPT1, RHOH, RPS23, MRTO4, RPL23A, PSTPIP2, UBB,
PPP1CC, EIF5A2, MPRIP, HNRNPD, AP2S1, SF3B3, EGFR, AGO2, GSN, CD2AP, SLC25A6, MRPS34, PRRC2C, HMGB2, RBM4, MYBBP1A, APOE, CFL1, KIF2C, KRT6A, SH2D5, CPSF6, SDCBP, NDUFS1, SH3PXD2A,
ATP5F1C, SNRPD2, AKT1, CDC37, FGF19, KRT19, ARR3, EIF2S1, KRT1, PYCR1, DNAJB11, MCM2, DECR1, H2BC14, HBA2, SAR1B, H2AC19, HNRNPAB, NUP93, CLPB, ARPC5, AP2M1, ABI1, TUBB4B, MYH14,
RPLP0P6, PUM1, IGF2BP2, TFAM, FGF8, MRPL12, ACTB, AIFM1, TARDBP, S100A7, VPS35, PFN1, CSNK1A1, RPS21, ANXA1, KRAS, VAPA, MYL6, PSMA7, DNM1, HADHA, HNRNPK, FYB1, TUBA1C, H2BC26,
ARHGAP32, HNRNPA3, H1-10, TTBK2, ITSN2, CYFIP2, EPN1, TAF15, ATP5F1B, TBC1D15, SLAIN2, SOCS6, HNRNPH1, RPL10, PIK3R3, TIMM50, EGF, STOM, POLR2E, TGFBR1, CRKL, PPM1A, NACA, TTC9C, S100A8,
TPR, GAK, H2BC17, RPL5, RPL4, PDHA1, KRT14, GNB1L, GMPS, SDHA, NKRF, EIF5AL1, CD86, RPL35, GRB7, PSMD13, RPS8, HGS, HSPD1, DHX16, H2BC15, PHB2, MRPS26, GRN, DDX18,
IGHG1, RPS12, TXN, ADARB2, FSCN1, AKT2, STON2, TFG, H2AJ, MRPS22, UBA52, DARS1, TUFM, CBX3, CSNK2B, PDGFD, ITGA4, ESR1, DCC, HK2, RAB35, HACD3, KLB, KIDINS220, MED28,
CTSB, RPS5, PRKCD, ITK, JAK3, FCGR3A, HNRNPM, MYO10, ARRB2, FGF6, PSMC5, DDX21, RCN1, SDHB, CHMP2A, DIAPH1, TNPO1, RPL19, SNRPF, EBNA1BP2, FGF18, SPIN1, HNRNPF, NCK1, TTLL12,
FGFR2, FLNA, PLCB2, YTHDF2, HCK, IGF2BP1, EIF4E, H2AC7, STIP1, MRPS23, CCT7, DNAJA1, DYNC1H1, WDR77, ATXN2L, DDX1, FGF2, CTTN, RBBP6, PTPRK, PLCG2, H2AC14, LGALS3BP, SF3B2, NDUFA2,
PHB1, MRPS28, NDUFS3, TCOF1, COASY, EIF3L, POLR1C, USP9X, H2BC13, LCK, FGF5, AKR7A2, FGF23, RHOD, H2AC12, HTT, KRT74, GRAP2, PRKRA, PON2, EIF4B, MIF, RPL30, FGFR1, LAT,
MDN1, CAPZB, GNB4, NUP188, RAC3, HUNK, DGKE, NPM1, NUP210, QARS, AXL, CSN2, HNRNPC, LAT2, CHCHD3, RAVER1, ERRFI1, ERH, SLIRP, PTGES3, PCID2, SMARCA5, PTPRA, MRPL43, IRS2,
PRDX6, IPO5, SYK, RBM3, PIN1, EIF3E, CKB, KRT9, MARK1, RHOBTB2, BAIAP2, UBR4, RPL22, RPL21, SART3, SSR1, NUP155, PIK3CD, CD3E, PPA1, ACACA, CD3G, PRKDC, ACTA1, XRN2,
CALD1, HSPA7, ALDH18A1, SLC25A13, RUVBL2, MEP1B, SEMG2, RPLP1, SPINDOC, HBG2, BTK, EEF2, LRRFIP1, XPO5, PSMA4, AGER, PDGFRB, SOCS1, PGK1, NOLC1, IGHG4, S100A10, SOS2, MAP4K5, HSPA1B,
ENO1, FYN, RARS1, FAU, EIF4H, FLNC, IRS4, EPHA2, BUB3, LARP1, WASF3, STK38, ANXA2, FGD6, YWHAE, JAK2, SEC31A, LMNA, BMP2K, STK38L, YWHAB, COPA, HNRNPUL1, TRIM21, EMD,
PPP1R9B, RPS14, HSPA8, RTRAF, NTPCR, HIP1, AKAP8L, SIRPA, ASAP2, MAP4K3, WASL, FGF3, MARS1, RAC1, EPS15L1, SRSF9, RHOBTB1, CORO1C, RADIL, LDHB, KHSRP, RAP1B, CASS4, AARS1, SCYL2,
SKAP2, GOLGA7, LIMA1, MASP1, HRNR, PPP1CB, PPIH, VCP, H2BC12L, ADAMTSL4, PDGFRA, MAGED1, TBL1XR1, PNP, PES1, AK2, RPS6, INSL6, HBZ, RPS4X, SH3GL3, RPL12, GANAB, RPS27, CCT5,
ACTBL2, PPIA, CLTC, SMARCA4, ITGA5, VCL, HSPB1, PPT1, STAU1, CD247, CSRP1, PSMB2, HNRNPU, PRPF8, ILF3, RAD17, ATAD3A, CD28, FGF10, ERBB4, SHC1, SYNCRIP, LSM3, NOP56, NTNG1,
VAMP8, SOS1, KIT, H2AC4, GSTK1, HSPA1L, FARSB, UBE2NL, PSMD12, LAMB2, CCT6A, CNTRL, PSMA1, RPL32, ELMO2, USP24, PTPN11, MRPS27, PSME3, CUX1, SLC25A3, RPL7, PCBP1, AIMP2, FGFR3,
SOCS5, KRT18, DDX6, PPP1CA, MEMO1, MYO1C, ARL2, ENY2, ARHGAP20, KRT16, PDCD6IP, WIPF1, GAB1, PDLIM5, HNRNPA1, RPS10, PIK3C2A, ARHGAP9, ABRAXAS2, PPID, MRPS25, ERLIN1, RSL1D1, WASF2, ANP32B,
PDCD6, MRPL19, RHOT1, H2BC12, GALK1, PDPK1, CRK, H1-4, CANX, ADAR, FBXL2, EIF3A, ESYT1, PPIL1, FAM27E3, AP1M2, REPS1, NTNG2, FLOT1, RPS15A, RUVBL1, PPP2R5E, RPL38, QKI, RHOG,
NUP85, H2AC13, ARRB1, PDX1, S100A9, DGKH, NSUN2, DNAJC7, PIK3C2B, SEC16A, GSTP1, LRRK1, HNRNPA1L2, ARPC1A, IGLC2, EIF3C, PTMA, TUBA4A, ANKHD1, NUDC, RPN1, TRAP1, CSF1, H2AX, BIN1,
PFKP, SNX18, DNMT1, FBL, MRFAP1L1, PRDX2, WDR44, PDGFB, MCM5, ODR4, GNB3, DDX39B, RAE1, NUDT21, H1-1, TUBA1A, ZRANB2, HMGA1, H2AC6, EIF4A3, UBE2M, IGLC1, VEGFA, PARP1, MAP2K4,
DGKZ, UBASH3A, EPS15, KPNB1, PPM1B, G3BP1, SRP14, SFPQ, KRT10, IGF2R, YBX1, MRPS14, CLPX, CUL3, PI4KA, GRPEL1, DNAJA3, CYCS, CD80, HSD17B10, PSMD3, TCERG1, IPO7, FGF7, MTIF2,
FGF4, RHOA, GRB2, NTN4, RPL6, PMVK, MYH10, NFKB1, CDK13, HSPA9, RPS24, HSPA6, LONP1, CAPNS1, RPL26, GAPDH, CIRBP, PCMT1, MCM7, PDGFC, WDR6, B2M, BRK1, TEK, MAGED2,
SYNJ1, SRSF1, EPHB1, H4C6, PRMT5, TUBG1, ACTG1, MYO18A, ARHGAP12, TUBB, EPRS1, CPSF1, KPNA2, LMNB1, TEC, BOLA2, YWHAH, SEC24C, ARPC3, DPY30, SF1, PLCG1, RAPGEF1, ACAT1, CTSH,
TXK, ACSM3, RPL10A, TIAL1, SLC25A31, SRI, MRPS17, LRRC59, EEF1A1, INPPL1, RACK1, ANKRD17, SCRIB, HNRNPA0, RPL13A, SARS1, SEMG1, SH3PXD2B, RCC2, HSPA5, EEF1D, RPS18, HNRNPR, PABPC1, AFDN,
PTBP1, RPL3, RTCB, CDC42, MTREX, TPI1, CACYBP, DMD, UBASH3B, ACTG2, RPL18A, SEPTIN2, TARS1, MRPS18B, CPNE8, GCN1, FASN, ALDOA, SND1, ILF2, MACROD1, YWHAZ, AP2A2, DGKG, NOP10,
GLRX3, RPS13, HBG1, KRT36, ACTC1, IGLC3, RBMX, UBAP2L, LARS1, DOCK5, PRMT1, P4HA1, H2BC21, HEATR1, KHDRBS1, VAV1, CHD4, PAFAH1B3, PIK3CB, RALY, SNRNP70, MET, FKBP4, HSP90AA1, HLA-A,
ACO2, NAA38, RPA1, HNRNPA2B1, EIF4G1, STMN1, KIRREL1, YWHAQ, ATP1A1, IGKC, FCGR2A, RPS26, WASF1, KRT5, H2BC9, BLVRB, BABAM2, RPL11, TAB1, TOP2A, TAGLN2, SOCS7, GNAI3, RFC4, KRT4,
GIT1, MTHFD1, GAB2, AP2B1, VDAC1, BYSL, DRG1, MACROH2A1, H2BC18, RPL17, YWHAG, EPHA1, FGF22, PTK2B, SMCHD1, H2AC25, PGAM2, CCAR1, PTPN18, AGO1, SLC25A4, MAP3K5, ALYREF, HNRNPL, CAPRIN1,
PTPRJ, DDX17, ATP5F1A, MAPRE1, HSPG2, CHMP4B, FGF16, RPS3, APRT, SRM, H1-6, DBN1, FN3K, PKM, GP1BB, BASP1, PRDX1, PABPC4, HNRNPH3, IGHG2, WIPF3, KDR, VDAC2, NAPA, SNRNP200,
ASAP3, ZYX, TUBB4A, GPRASP2, EIF3K, XPO1, DDX42, NCKIPSD, LDHA, CENPF, ACP1, PIK3AP1, STAMBP, MYH9, MAP2K7, ELP1, MATR3, DAZAP1, RHOF, H1-2, PAICS, FGF20, UTP18, XRCC5, EIF3I,
HNRNPDL, RPS7, RCN2, TMOD3, GNB1, LRPPRC, CBLB, ARAP1, PCCB, EPHB2, PICALM, EIF3D, PSMB1, PCBP3, APLP1, ETF1, DDX3X, IGKV1-5, VAV2, VASP, STXBP5, RPL18, PLEC, VTA1, IGF2BP3,
FGFR4, MDH2, CNBP, H2AC20, HDLBP, CDK1, IRS1, LENG8, ACTA2, FCGR1A, SLC2A1, UBL5, IGKV4-1, FGF9, TYMS, ASAP1, H3-4, CALR, RGS3, ESD, PCM1, UBC, TOP1, CAD, TGFBR2,
H2BC5, PLA1A, GBF1, MYO1D, STAB1, P4HA2, EFTUD2, ELAVL1, NTN3, PTPN23, PPP2R1A, PHGDH, NBPF8, MAPK1, ACTR2, WAS, DNAH3, CCT4, HNRNPH2, RPL7A, VIM, NISCH, KRT79, CAPZA1, GNB2,
EDC4, HIP1R, CTSD, CNOT1, RAB10, MBNL1, HBE1, RHOU, RAN, PHLDA1, ABL2, FKBP5, PCBP2, MARCKS, KRT15, DHX15, GAREM1, CLIC1, PTCD3, ARPC2, KRT8, STAT5B, ALK, SRC, THRAP3,
TRIM24, VARS1, AKT3, HSPE1, RBM10, FERMT3, UCK2, RHOJ, CPSF7, KL, CCR5, TUBA3C, ABL1, SSRP1, LGALS1, PSMC6, MAP3K1, SEPTIN7, SCAP, EFNB1, IGHG3, KIF3A, TMPO, RPL31, RBM14,
SRP9, IGLC6, ACTN4, MCM4, ARF5

Link: http://www.ncbi.nlm.nih.gov/gene/5296
